Compounds and their targets, Probes & Drugs
Organism: Homo sapiens
Each line gives the genes, then the name.

EGFR (inhibitor; covalent; biochemical pActivity 8.22; cellular pActivity 9.11); ERBB2 (cellular pActivity 7.85) -> PD168206
EGFR (inhibitor; covalent; biochemical pActivity 8.26; cellular pActivity 8.7); ERBB2 (cellular pActivity 7.82) -> PD168205
EGFR (inhibitor; covalent; biochemical pActivity 8.3; cellular pActivity 8.5); ERBB3 (cellular pActivity 8.7) -> PD137095
EGFR (inhibitor; covalent; biochemical pActivity 8.52); MKK7 (covalent; biochemical pActivity 6.52) -> PD137654
EGFR (inhibitor; covalent; biochemical pActivity 8.56; cellular pActivity 7.37; drug target) -> naquotinib
EGFR (inhibitor; covalent; biochemical pActivity 8.72); ERBB2 (cellular pActivity 8.72) -> PD168226
EGFR (inhibitor; covalent; biochemical pActivity 9.05) -> PD193557
EGFR (inhibitor; covalent; cellular pActivity 6.72) -> PD195247
EGFR (inhibitor; covalent; cellular pActivity 7.43) -> PD137088
EGFR (inhibitor; drug target) -> Simotinib
EGFR (inhibitor; drug target) -> firmonertinib
EGFR (inhibitor; drug target) -> xiliertinib
EGFR (inhibitor; drug target) -> epitinib
EGLN1 (biochemical pActivity 4.08) -> US10149841, Compound 1
EGLN1 (biochemical pActivity 4.14) -> US10100051, Compound 2
EGLN1 (biochemical pActivity 4.2) -> US10149841, Compound 19
EGLN1 (biochemical pActivity 4.48) -> US10100051, Compound 1
EGLN1 (biochemical pActivity 4.7) -> US8598210, Table XV, 5
EGLN1 (biochemical pActivity 4.82) -> US10149841, Compound 9
EGLN1 (biochemical pActivity 4.85) -> PD200116
EGLN1 (biochemical pActivity 4.86) -> AKB-6899
EGLN1 (biochemical pActivity 4.8; cellular pActivity 4.8) -> US8921389, 123
EGLN1 (biochemical pActivity 4.92); VEGFA (biochemical pActivity 4.37; cellular pActivity 4.37) -> US8536181, C35
EGLN1 (biochemical pActivity 4.92); VEGFA (biochemical pActivity 4.69; cellular pActivity 4.69) -> US8536181, C14
EGLN1 (biochemical pActivity 4.92; cellular pActivity 4.92) -> US8921389, 210
EGLN1 (biochemical pActivity 4.96); VEGFA (biochemical pActivity 4.56; cellular pActivity 4.56) -> US8536181, C17
EGLN1 (biochemical pActivity 5.0; cellular pActivity 5.0) -> US8921389, 22
EGLN1 (biochemical pActivity 5.28; cellular pActivity 5.28) -> US9340511, 6
EGLN1 (biochemical pActivity 5.43) -> US8598210, Table XV, 2
EGLN1 (biochemical pActivity 5.46; cellular pActivity 5.46) -> US9340511, 2
EGLN1 (biochemical pActivity 5.55) -> ZG-2305
EGLN1 (biochemical pActivity 5.58) -> ZG-2291
EGLN1 (biochemical pActivity 5.66; cellular pActivity 5.66) -> US9340511, 5
EGLN1 (biochemical pActivity 5.66; cellular pActivity 5.66) -> US9340511, 7
EGLN1 (biochemical pActivity 5.68; cellular pActivity 5.68) -> US8921389, 1
EGLN1 (biochemical pActivity 5.85) -> PD006094
EGLN1 (biochemical pActivity 6.07; cellular pActivity 6.07); EGLN2 (biochemical pActivity 6.89; cellular pActivity 6.89) -> US9409892, 59
EGLN1 (biochemical pActivity 6.29) -> US10100051, Compound 11
EGLN1 (biochemical pActivity 6.2; cellular pActivity 6.2) -> US8921389, 2
EGLN1 (biochemical pActivity 6.48) -> US10100051, Compound 10
